MYF6 (myogenic factor 6)
Homo sapiens, ChEA3 tissue library, other lower GI

Content: genes co-expressed with the factor in samples of this tissue

Co-expressed genes (300):
MYBPC1, MYH7, CA3, ACTA1, ACTN2, CACNG1, KLHL40, RYR1, DUSP13B, MYL1, CKM, CHRND, KLHL41, TNNI2, VGLL2, LRRC14B, NEB, SLN, MYH3, MYH8, ARHGAP36, TNNT3, LMOD2, MYMK, CACNA1S,
PAX7, MYF5, PRR32, TRDN, SCN4A, CHRNG, ACTC1, MYL4, CAV3, MYL11, AC008694.3, OR4A40P, IGLVIVOR22-2, GABARAPL3, CKS1BP7, OR3A2, NEFL, RP11-788A1.1, RP11-424E7.6, OR5H5P, OR8B10P, RPL23AP3, DPPA2P3, PPP1R2P2, RPS23P8,
RP11-322N21.2, ATP2A1, RPL23AP55, OR4A43P, ACTN3, EEF1A2, ADAM6, DBX1, RP11-65N13.6, CCNQP1, PTCHD3P3, UBE2Q2P11, FAM90A26, FAM25EP, TSSK2, MUC12, XIRP1, LGALS9DP, CH17-232I21.1, RP11-1223D19.6, AC093787.1, RP11-69A21.2, RP11-477J21.2, HTR3E, RP11-244K5.6,
RP11-213G2.1, GKN3P, CTD-2302A16.2, RP11-192N10.2, MYBPH, XXBAC-BPG32J3.20, MTATP6P29, RP1-172H20.4, HMGN2P34, RP11-613H2.1, RP11-1006G14.5, RP11-395A23.1, GRIFIN, RP11-113K21.3, DASS-23B5.1, TRAJ53, RP11-12A20.4, OR8B4, RP11-903H12.5, TPSP2, GOLGA8DP, TRAV8-3, GUSBP8, KCNQ2, RP11-265D19.6,
CDK5R2, USP9YP14, RP11-100G15.10, MYO18B, RP11-74M13.6, PRSS3, LRRC30, AC005255.3, GJB4, KRT128P, NCBP2L, RP11-74M13.5, RP11-727A23.8, RP11-986G18.3, ACKR5, OR6E1P, TMEM256P1, SLC22A31, CTB-79E8.3, AC016700.4, RP3-354N19.3, FOXC2, RP11-605P22.1, CA7, OR4B2P,
RP4-809F18.1, OR5BR1P, RP11-1221G12.2, OR5H14, CDC50CP, FKBP4P1, RP13-228J13.10, AC007389.1, AC005740.3, CTD-2012B7.1, OR8B7P, RAC1P9, AKR1C7P, MT1P1, RP11-1396O13.1, AC073135.8, CICP6, GPHB5, KRT18P7, CSAG3, LGALS13, PRAC2, OR7E101P, PHKG1P1, RPL23AP30,
RPS24P14, RP11-708J19.3, RP11-1281K21.2, KRASP1, IGHVII-44-2, CSNK1A1P3, TRGV8, OR10D1P, MT1DP, RP11-34H11.3, CSRP3, RP11-10K17.3, HMGN2P35, DPPA2P2, SNX18P2, RTP1, HMGN2P27, CTC-479C5.6, CT83, RPL23AP51, EVX1, RP11-214K3.25, MGAM2, XIRP2, OR52V1P,
OVOL1, RP11-403F21.4, HNRNPA1P9, RP13-461N9.2, PTMAP3, AC005838.2, TCP10L3, AC004453.8, RP11-495P10.9, TRBV11-3, OR5AH1P, ZNF839P1, GRAMD4P4, RNF186, RPL30P2, FAM27D1, FAM86KP, RP11-241F15.7, ANKRD62P1, RP11-215A19.2, DLGAP2, RP4-736I12.1, RP11-241I20.5, STAC3, OR56B4,
BRWD1P2, TLX1, SNX18P8, HNRNPA1P10, SIGLEC17P, MYOT, GLUD1P6, DUSP29, PAGE5, CTD-2562G15.2, SLC25A24P2, CASP1P2, UBE2Q2P6, AC114737.3, HCG22, RP11-425L10.1, RPL23AP14, SPATA20P1, AC027682.1, CTD-2134P3.2, CLVS2, AC092573.2, CPSF1P1, LA16C-60G3.6, HNRNPA1P62,
FOXD3, BPIFB9P, SLC6A21P, TRPM5, RP1-172N19.1, RPL23AP23, OR52H2P, CTC-527H23.1, SKOR1, RP11-12A20.11, CTXND1, CDRT15P1, GIMD1, BTG1P1, RPL23AP11, AC073150.6, OR5G4P, FAM74A3, CALR4P, BMS1P21, AC073135.4, RP11-553K23.2, LY6L, REP15, PXT1,
RNASE3, RP11-402G3.5, AC007283.4, RP11-402P6.15, SNX18P26, RP11-212P7.1, HNRNPA1P7, AP003419.11, KRT81, SIGLEC22P, SPDYE4, KRT18P60, MYH1, RP11-454P7.3, RP4-803A2.2, XKR7, RP4-614O4.11, RP11-64D22.5, MAL2, PDE4DIPP4, GLYATL1P1, FAM187B2P, RP11-369J21.13, RP11-1223D19.2, CERS6,
TTC36, TRBV11-1, YTHDF3, LILRP2, CCDC179, OR8T1P, HMGN2P20, RP11-274B21.2, BRI3BP, KRT18P32, ACSM4, CHRM1, RP11-529H20.3, RPL23AP18, IGKJ4, GOLGA7B, OR8B1P, KRT17P4, RP11-433C9.3, RP5-937E21.8, C3orf85, DEFB131A, SMCO4, CSPG4P13, AQP12B
